Organism: Homo sapiens
Source: DSigDB
Evidence: approved drug, PubChem bioassay activity

Targets (6):
- CYP1A2 (cytochrome P450 family 1 subfamily A member 2)
- CYP2D6 (cytochrome P450 family 2 subfamily D member 6 (gene/pseudogene))
- CYP3A4 (cytochrome P450 family 3 subfamily A member 4)
- OPRD1 (opioid receptor delta 1): Ki 0.24 uM; Ki 0.58 uM; IC50 1.886 uM
- OPRK1 (opioid receptor kappa 1): Ki 0.0022 uM; Ki 0.003 uM; EC50 0.027 uM; EC50 0.056 uM
- OPRM1 (opioid receptor mu 1): Ki 0.00089 uM; Ki 0.0016 uM; EC50 0.014 uM; IC50 0.024 uM

Compound: nalbuphine
